# clathrin-coated vesicle (GO:0030136)

Organism: Drosophila melanogaster
Source: FlyEnrichr library GO Cellular Component 2018
Set type: genes annotated to a Gene Ontology cellular component

Genes (17):
Sec5 Chc CG18659 AP-1mu sp3 Hip1 Ack Lerp Vti1a syd Gga Clc Rab8 AP-1gamma Rab11 AP-1-2beta CG8176
